microRNA set: dihydrolipoyllysine-residue acetyltransferase activity (GO:0004742)
Species: Mus musculus
Database: miEAA, GO Annotations indirect mature

microRNAs (1):
- mmu-miR-26a-5p
